Organism: Mus musculus
Source: Mouse Genome Informatics, Mammalian Phenotype annotations of single-gene genotypes

Genes whose perturbation gives this phenotype (5):
- Galnt3 (polypeptide N-acetylgalactosaminyltransferase 3): Galnt3<tcal>/Galnt3<tcal> PMID:22912827
- Nt5e (5' nucleotidase, ecto): Nt5e<tm1Lft>/Nt5e<tm1Lft> PMID:28592560
- Kl (klotho): Kl<kl>/Kl<kl> PMID:9363890; Kl<ecalc1>/Kl<ecalc1> PMID:25860694
- Abcc6 (ATP-binding cassette, sub-family C member 6): Abcc6<tm1Jfk>/Abcc6<tm1Jfk> PMID:16135817; Abcc6<tm1Aabb>/Abcc6<tm1Aabb> PMID:15888484; Abcc6<tm1Jfk>/Abcc6<tm1Jfk> PMID:28592560
- Enpp1 (ectonucleotide pyrophosphatase/phosphodiesterase 1): Enpp1<asj>/Enpp1<asj> PMID:23798568; Enpp1<asj-2J>/Enpp1<asj-2J> PMID:25479107

Phenotype: calcified skin
pathologic deposition of calcium salts in the skin
Identifier: MP:0003196
Synonyms: skin calcification
Parent terms: is a abnormal skin morphology
